endocytosis
Xenopus tropicalis, Gene Ontology annotations

A cellular process in which cells take up external materials or membrane constituents by the invagination of a part of the plasma membrane to form a new membrane-bounded vesicle.

Identifier: GO:0006897
Synonyms: endocytic import into cell; vesicle endocytosis
Parent terms: is a import into cell
Child terms with annotated genes: receptor-mediated endocytosis (59); pinocytosis (2); phagocytosis (35); ubiquitin-dependent endocytosis (1); presynaptic endocytosis (16)
Aspect: biological process
Evidence codes: IBA biological aspect of ancestor; IEA electronic annotation; ISS sequence or structural similarity

Genes annotated directly (1):
- snx33 (sorting nexin 33): acts upstream of or within, ISS | involved in, IBA

Genes annotated directly: acts upstream of or within, IEA (12):
- dnm1 (dynamin 1)
- fnbp1 (formin binding protein 1)
- necap1 (NECAP endocytosis associated 1)
- rabep1 (rabaptin, RAB GTPase binding effector protein 1)
- picalm (phosphatidylinositol binding clathrin assembly protein)
- rabep2 (rabaptin, RAB GTPase binding effector protein 2)
- ston1 (stonin 1)
- gtf2a1 (general transcription factor IIA 1)
- dnm3 (dynamin 3)
- dnm2 (dynamin 2)
- cln3 (ceroid-lipofuscinosis, neuronal 3)
- necap2 (NECAP endocytosis associated 2)

Genes annotated directly: acts upstream of or within, IEA | involved in, IBA (7):
bin3, hip1, hip1r, myo6, scara5, sh3gl3, snx9

Genes annotated directly: involved in, IBA (54):
myo1a, ap3b2, ppt1, cdc42, heatr5b, myo1e, reps1, myo5b, sh3gl1, csnk1g3, csnk1e, myo1h, rhoj, csnk1g1, myo5c, atp9b, ehd2, dennd1c, eea1, rhoq, sh3glb1, eps15l1, myo1e.2, csnk1g2, myo19,
myo1d, myo1c, ap3m2, heatr5a, ap4b1, sort1, rhov, c1h9orf72, dennd1a, reps2, sh3d21, ehd4, ehd3, sh3glb2, pik3c3, ehd1, myo1f, myo5a, atp9a, mib1, nckipsd, epn2, clint1, epn3, snx18,
rab20, eps15, rhou, LOC101733172

Further genes annotated to more specific terms (100):
scarb2, LOC116409453, jmjd6, sgip1, gak, sncb, ralbp1, ap2b1, anxa1.2, msr1, ly75, abl1, gulp1, gas7, scarb1, rab32, snca, mrc1, sncg, xkr8, ramp1, ncf2, sh3gl2, ap2s1, anxa1.3,
arrb2, siglec1, clta, amn, cltb, xkr6, ramp2, ap2a2, xkr7, sag, tfrc, fcho1, lyve1, cltc, dnajc6, anxa1, gpr107, mertk, ap2a1, bin2, cd302, arr3, rab38, havcr1, cd36l,
xkr4, picalml, tyro3, ltap1, amph, synj2, anxa11, snap91, neurl1b, arhgap25, mrc2, dab2, hgs, ophn1, snx5, ap2m1, synj1, lrp2, nlgn3, tfr2, pikfyve, srpx, fcho2, rab34, ldlrad3,
arrb1, cxcl16, cd36, axl, LOC100488536, LOC101732881, lmbrd1, lrp4, mx1, colec12, chrna2, hspa8, ldlr, megf10, adgrb1, timd4, lmbr1l, cltcl1, pla2r1, lrp1, dnajc13, ap1b1, ncf4, rab7a, clec19a
